# Alopecia-intellectual disability syndrome

Organism: Homo sapiens
Source: Orphanet rare diseases and associated genes

An extremely rare genetic syndromic intellectual disability described in less than 20 families to date and characterized by total or partial alopecia associated with intellectual deficit. The syndrome can be associated with other anomalies such as seizures, sensorineural hearing loss, delayed psychomotor development, and/or hypertonia.

Associated genes (3):
- AHSG (alpha 2-HS glycoprotein): disease-causing germline mutation(s), PMID:28054173
- LSS (lanosterol synthase): disease-causing germline mutation(s), PMID:30723320
- ITGB6 (integrin subunit beta 6): disease-causing germline mutation(s), PMID:26695873

Identifier: ORPHA:2850
Parent terms: is a Genetic alopecia; is a Rare syndromic intellectual disability without multiple congenital anomalies/dysmorphic syndrome; is a Alopecia
